Organism: Drosophila melanogaster
Source: Alliance of Genome Resources disease annotations
Evidence codes: IEA electronic annotation

Associated genes (1):
- Sur (Sulfonylurea receptor): implicated via orthology, IEA based on ABCC9 (Hsa)

Disease: dilated cardiomyopathy 1O
A dilated cardiomyopathy that has material basis in mutation in the ABCC9 gene on chromosome 12p12.1.
Identifier: DOID:0110451
Synonyms: CMD1O; dilated cardiomyopathy with ventricular tachycardia
Parent terms: is a monogenic disease; is a dilated cardiomyopathy
